Caaaaa
Caenorhabditis elegans, Alliance of Genome Resources curated wild-type expression

Embryonic cell of lineage Caaaaa fuses into embryonic large hypodermal syncytium hyp7.

Identifier: WBbt:0006076
Parent terms: is a embryonic cell; is a hyp7 precursor cell

Genes expressed here (4):
- lat-1 (Latrophilin-like protein 1): (Nematoda Life Stage, in situ reporter) PMID:22938866
- elt-3 (Transcription factor elt-3): (Nematoda Life Stage, immunohistochemistry) PMID:10191044
- ten-1 (EGF-like domain-containing protein;Teneurin-1;Tox-GHH domain-containing protein): (Nematoda Life Stage, in situ reporter) PMID:22938866
- pal-1 (Homeobox protein pal-1): (Nematoda Life Stage, immunohistochemistry) PMID:11133155
